phosphoribosylamine-glycine ligase activity
Drosophila melanogaster, Gene Ontology annotations

Catalysis of the reaction: 5-phospho-D-ribosylamine + ATP + glycine = N(1)-(5-phospho-D-ribosyl)glycinamide + ADP + 2 H+ + phosphate.

Identifier: GO:0004637
Parent terms: is a ligase activity, forming carbon-nitrogen bonds
Aspect: molecular function
Evidence codes: IBA biological aspect of ancestor; IDA direct assay; IEA electronic annotation; IMP mutant phenotype

Genes annotated directly (1):
- Gart (GART trifunctional enzyme): enables, IDA PMID:3080748; IMP PMID:3086869; IEA; IBA
